Kinase: NEK4 (NIMA related kinase 4)
Species: Homo sapiens
Database: KEA3, prePPI library
Content: binding partners predicted by PrePPI

Interacting proteins (554):
AAK1, ABI1, ABL1, ABL2, ACVR1C, ACVR2B, AGGF1, AHCTF1, AKT1, AKT2, ALK, ANKAR, ANKEF1, ANKMY2, ANKRA2, ANKRD13C, ANKRD16, ANKRD17, ANKRD27, ANKRD28, ANKRD34B, ANKRD37, ANKRD49, ANKRD50, APC,
APP, ARAF, ARRB2, ASB10, ASB14, ASB7, ASB8, ASZ1, ATM, ATR, AURKA, AURKB, AURKC, BARD1, BAZ1B, BCAR1, BCCIP, BCR, BMPR1A, BMPR1B, BMPR2, BMX, BRAF, BRCA1, BRCA2,
BTRC, BUB1, BUB1B, BUB3, C4BPB, CAB39, CABLES2, CALU, CAMK1, CAMK2A, CAMK2B, CAMK2D, CAMK2G, CAMKK1, CAMKK2, CAMKV, CAPRIN1, CASK, CASP8AP2, CCNA1, CCNA2, CCNB1, CCNB2, CCND1, CCND2,
CCND3, CCNE1, CCNE2, CCNF, CCNG1, CCNG2, CCNK, CCNY, CCNYL1, CCP110, CD28, CD2AP, CDC14A, CDC16, CDC20, CDC23, CDC27, CDC7, CDK1, CDK11A, CDK11B, CDK12, CDK13, CDK14, CDK17,
CDK19, CDK2, CDK20, CDK3, CDK4, CDK5, CDK5R1, CDK6, CDK7, CDK8, CDKL2, CDKL4, CDKN2A, CDKN2C, CEP120, CETN1, CETN2, CETN3, CHEK1, CHEK2, CHUK, CILK1, CIP2A, CIT, CKAP5,
CLASP2, CLK2, CLTC, CNOT6, CPAP, CREB1, CRK, CSK, CSNK1A1, CSNK1E, CSNK1G1, CSNK1G2, CSNK1G3, CSNK2A1, CSNK2A2, CSNK2A3, CTCF, CTDSP2, CTNNB1, CTR9, CUL1, CUL3, CUL4A, DAPK1, DAPK2,
DAPK3, DCLK1, DCLK2, DCTN1, DIPK1A, DIPK1B, DIPK2A, DLG1, DNAJA2, DNAJB2, DNAJC2, DSCC1, DSTYK, DYRK1A, EFCAB7, EGFR, EIF2AK2, EIF2AK4, ELAVL1, ELP1, EML4, EP300, EPHA10, EPHA5, ERBB3,
ERN2, ESYT2, FANCA, FBXO5, FER, FGFR2, FYN, GABPB1, GABPB2, GIT1, GNB1, GRB2, GRK1, GRK2, GRK4, GRK5, GSK3A, GSK3B, GUCY2F, H2AX, HACE1, HAUS1, HAUS6, HDAC1, HDAC2,
HECTD1, HIPK3, HIPK4, HLA-B, HLA-C, HLA-E, HNRNPA2B1, HNRNPR, HSP90AA1, HSP90AB1, HSPA2, HSPA4, HSPA5, HSPA8, IBTK, IFT57, IGF1R, IKBKB, IKBKE, ILF3, ILK, INSR, INTS2, INVS, IRAK1,
IRAK4, IRS1, ISLR, ITK, JAK1, JAK2, JAK3, KALRN, KIDINS220, KIF23, KIF2A, KIF3A, KIF3C, KIT, LARP4, LATS1, LATS2, LIG4, LIMK1, LIMK2, LMTK3, LYN, MACF1, MAD2L1, MADD,
MAK, MAP2K1, MAP2K3, MAP2K4, MAP2K5, MAP2K6, MAP2K7, MAP3K1, MAP3K10, MAP3K11, MAP3K12, MAP3K13, MAP3K19, MAP3K2, MAP3K20, MAP3K21, MAP3K3, MAP3K4, MAP3K5, MAP3K7, MAP3K8, MAP4K1, MAP4K3, MAP4K5, MAPK1,
MAPK11, MAPK12, MAPK13, MAPK14, MAPK3, MAPK4, MAPK6, MAPK7, MAPK8, MAPK9, MAPKAPK3, MAPKAPK5, MAPRE1, MAPRE3, MARK1, MARK2, MARK3, MARK4, MAST2, MAST4, MASTL, MDM2, MELK, MIB1, MIS18A,
MIS18BP1, MMS19, MPHOSPH9, MRE11, MSH6, MTOR, MUSK, MYC, MYCBP2, MYLK, MYLK2, MYLK3, MYLK4, MYO3A, NBN, NCAPD3, NCK1, NCK2, NCOR1, NDC80, NDUFA9, NEDD1, NEK1, NEK10, NEK11,
NEK2, NEK3, NEK4, NEK5, NEK6, NEK7, NEK8, NEK9, NIM1K, NLK, NOTCH1, NOTCH2, NOTCH4, NPM1, NPR1, NRBP2, NRG1, NRK, NSL1, NUAK1, NUAK2, NUDT12, NUMA1, NUP43, OBSCN,
OXSR1, PAFAH1B1, PAICS, PAK1, PAK2, PAK4, PAK6, PARD3, PASK, PAXIP1, PBK, PBRM1, PDCD6IP, PDIK1L, PDPK1, PDPK2P, PDS5A, PDS5B, PEBP1, PHIP, PHKG2, PIK3R4, PIM3, PKIA, PKMYT1,
PKN1, PKN2, PKN3, PLAUR, PLK1, PLK4, PLK5, PNCK, POLD3, POMK, PPFIA1, PPP1CA, PPP1CB, PPP1CC, PPP1R12A, PPP1R2, PPP2CA, PPP2R5C, PRKAA1, PRKAA2, PRKACA, PRKACB, PRKACG, PRKAR2A, PRKCA,
PRKCB, PRKCD, PRKCE, PRKCG, PRKCI, PRKCQ, PRKCZ, PRKD1, PRKD3, PRKDC, PRKG1, PRKG2, PRKX, PRKY, PRP4K, PSKH1, PSKH2, PSMA4, PSMC3IP, PSMC5, PSMD1, PSMD10, PSMD4, PTK2, PTPN11,
PTPRA, PTPRG, PXK, RAD21, RAD23B, RAD50, RAD51, RAF1, RASA1, RB1, RBBP4, RIOK3, RIPK1, RIPK2, RIPK3, RNF20, RNF4, ROCK1, ROCK2, RPA1, RPGRIP1, RPGRIP1L, RPS6KA1, RPS6KA3, RPS6KA4,
RPS6KA5, RPS6KA6, RPS6KB1, RPS6KB2, RPS6KC1, RUVBL1, RYK, SCYL1, SCYL2, SCYL3, SDF4, SEPTIN7, SGK2, SGK3, SIK1, SIK3, SIN3A, SKAP1, SLC25A24, SLF1, SLK, SMC1A, SMC3, SMC4, SMURF1,
SNRK, SPACA1, SPAST, SPDL1, SPEG, SPTBN1, SRC, SRPK1, SRPK2, SRPK3, STAG1, STAT1, STK11, STK17A, STK25, STK26, STK3, STK32C, STK33, STK35, STK36, STK38L, STK4, STMN1, SUGT1,
SUMO1, SUMO2, SUV39H2, TANC1, TAOK1, TASOR2, TBCK, TERF1, TEX14, TGFBR1, TLK1, TLK2, TNKS, TNKS2, TOP1, TOR1AIP1, TP53, TPR, TRIB1, TRIB2, TRIB3, TRIM28, TRIM37, TSSK1B, TSSK2,
TSSK6, TTBK2, TTK, TXNDC15, UBR2, ULK1, ULK2, ULK3, ULK4, USP10, USP9X, VCP, VRK1, VRK3, WDR11, WEE1, WNK2, WNK3, XPO1, YEATS4, YES1, YWHAB, YWHAE, YWHAG, YWHAH,
YWHAQ, YWHAZ, ZNG1A, ZNG1B
